Organism: Bos taurus
Source: Gene Ontology annotations
Aspect: molecular function
Evidence codes: IEA electronic annotation

Genes annotated directly (2):
- VKORC1L1 (vitamin K epoxide reductase complex subunit 1 like 1): enables, IEA
- VKORC1 (vitamin K epoxide reductase complex subunit 1): enables, IEA

Further genes annotated to more specific terms (3):
RRM1, RRM2, RRM2B

GO term: oxidoreductase activity, acting on CH or CH2 groups, disulfide as acceptor
Catalysis of an oxidation-reduction (redox) reaction in which a CH2 group acts as a hydrogen or electron donor and reduces a disulfide group.
Identifier: GO:0016728
Synonyms: oxidoreductase activity, acting on CH or CH2 groups, disulphide as acceptor
Parent terms: is a oxidoreductase activity, acting on CH or CH2 groups
Child terms with annotated genes: vitamin-K-epoxide reductase (warfarin-sensitive) activity (2); vitamin-K-epoxide reductase (warfarin-insensitive) activity (1); ribonucleoside-diphosphate reductase activity (3)
